# negative regulation of respiratory burst involved in inflammatory response

Organism: Mus musculus
Source: Gene Ontology annotations
Aspect: biological process
Evidence codes: IEA electronic annotation; IMP mutant phenotype; ISO sequence orthology; ISS sequence or structural similarity

Any process that decreases the rate, frequency or extent of a phase of elevated metabolic activity, during which oxygen consumption increases made as a defense response ; this leads to the production, by an NADH dependent system, of hydrogen peroxide (H2O2), superoxide anions and hydroxyl radicals.

Genes annotated directly (6):
- Dusp10 (dual specificity phosphatase 10): acts upstream of or within, IMP PMID:19696743
- Grn (granulin): involved in, ISS; IEA; ISO
- Ins1 (insulin I): involved in, ISO
- Ins2 (insulin II): involved in, ISO
- Rps19 (ribosomal protein S19): involved in, ISO
- Slamf8 (SLAM family member 8): acts upstream of or within, IMP PMID:25799045

Identifier: GO:0060266
Parent terms: is a negative regulation of immune effector process; is a negative regulation of innate immune response; is a negative regulation of inflammatory response; is a negative regulation of multicellular organismal process; is a regulation of respiratory burst involved in inflammatory response; is a negative regulation of respiratory burst; is a regulation of cell development
Regulates: negatively regulates respiratory burst involved in inflammatory response
